Organism: Danio rerio
Source: ZFIN single-gene phenotypes, by affected structure or process
Aspect: biological process

Genes whose perturbation gives this phenotype (3):
- zic1 (zic family member 1 (odd-paired homolog, Drosophila)): (process quality) zf132Tg + CRISPR10-zic1 + CRISPR2-zic1 + CRISPR9-zic1 ZDB-PUB-230705-35
- fgf20a (fibroblast growth factor 20a): (process quality) fgf20a<zp3/zp3> (AB) ZDB-PUB-140102-8
- sp7 (Sp7 transcription factor): (process quality) sp7<hu2790/hu2790> ZDB-PUB-160320-10; (disrupted) sp7<hu2790/hu2790>; zf259Tg ZDB-PUB-160320-10; (disrupted) sp7<hu2790/hu2790>; zf259Tg; zf604Tg ZDB-PUB-160320-10

Phenotype: cranial suture morphogenesis
The process in which any suture between cranial bones is generated and organized.
Identifier: GO:0060363
Parent terms: is a craniofacial suture morphogenesis
